Compounds and their targets, Probes & Drugs
Organism: Homo sapiens

PD181156: GRM5 (biochemical pActivity 8.64; cellular pActivity 8.89)
PD243468: GRM5 (biochemical pActivity 8.74; cellular pActivity 9.4); GRM1 (cellular pActivity 7.16)
PD180552: GRM5 (biochemical pActivity 8.7; cellular pActivity 7.08)
PD181151: GRM5 (biochemical pActivity 8.85; cellular pActivity 8.85)
MFZ 10-7: GRM5 (biochemical pActivity 9.17; cellular pActivity 8.76)
PD243472: GRM5 (biochemical pActivity 9.22; cellular pActivity 9.18); GRM1 (cellular pActivity 6.79)
PD180679: GRM5 (biochemical pActivity 9.3; cellular pActivity 8.26)
PD180827: GRM5 (cellular pActivity 4.72)
PD180761: GRM5 (cellular pActivity 4.73)
PD181485: GRM5 (cellular pActivity 4.8)
PD183045: GRM5 (cellular pActivity 4.8)
PD183035: GRM5 (cellular pActivity 4.85)
PD180854: GRM5 (cellular pActivity 4.92)
PD181427: GRM5 (cellular pActivity 4.92)
PD182357: GRM5 (cellular pActivity 4.95)
PD179761: GRM5 (cellular pActivity 5.01)
CL-417892: GRM5 (cellular pActivity 5.02); GRM1 (cellular pActivity 6.62)
PD163252: GRM5 (cellular pActivity 5.04); GRM1 (cellular pActivity 8.43)
PD178827: GRM5 (cellular pActivity 5.05)
PD178008: GRM5 (cellular pActivity 5.06)
ML161 Analog: GRM5 (cellular pActivity 5.1)
PD183039: GRM5 (cellular pActivity 5.1)
PD182499: GRM5 (cellular pActivity 5.11)
PD216983: GRM5 (cellular pActivity 5.12)
PD217714: GRM5 (cellular pActivity 5.14)
PD217654: GRM5 (cellular pActivity 5.16)
FITM: GRM5 (cellular pActivity 5.16); GRM1 (allosteric modulator; biochemical pActivity 8.29; cellular pActivity 8.29)
PD181688: GRM5 (cellular pActivity 5.18)
PD182527: GRM5 (cellular pActivity 5.18)
PD183036: GRM5 (cellular pActivity 5.18)
PD182298: GRM5 (cellular pActivity 5.19)
PD183032: GRM5 (cellular pActivity 5.22)
PD181329: GRM5 (cellular pActivity 5.24)
PD183030: GRM5 (cellular pActivity 5.24)
PD181343: GRM5 (cellular pActivity 5.26)
CFMTI: GRM5 (cellular pActivity 5.27); GRM1 (allosteric modulator; biochemical pActivity 8.59; cellular pActivity 8.46)
PD181346: GRM5 (cellular pActivity 5.31)
PD178865: GRM5 (cellular pActivity 5.32)
ML332: GRM5 (cellular pActivity 5.35)
PD183088: GRM5 (cellular pActivity 5.36)
